GO term: oxidosqualene cyclase activity
Species: Macaca mulatta
Database: Gene Ontology annotations
Description: Catalysis of the cyclization of (S)-2,3-epoxysqualene to form a triterpene.
Identifier: GO:0031559
Synonyms: 2,3-oxidosqualene cyclase activity
Parent terms: is a intramolecular transferase activity
Child terms with annotated genes: lanosterol synthase activity (1)
Aspect: molecular function
Evidence codes: IEA electronic annotation

Genes annotated directly (1):
- LSS (lanosterol synthase): enables, IEA
